Organism: Homo sapiens
Source: Orphanet rare diseases and associated genes

Associated genes (1):
- DMD (dystrophin): disease-causing germline mutation(s)

Disease: Becker muscular dystrophy
A rare, genetic muscular dystrophy characterized by progressive muscle wasting and weakness due to degeneration of skeletal, smooth and cardiac muscle.
Identifier: ORPHA:98895
Parent terms: is a Duchenne and Becker muscular dystrophy; is a Qualitative or quantitative defects of dystrophin
